Organism: Homo sapiens
Source: Harmonizome dataset GO Biological Process Annotations
Set type: biological process
Association: gene-biological process associations from curated gene annotations
Measurement: association by literature curation

Genes (7):
ALOX5, CHIA, IDO1, IL4R, SEH1L, SLC7A2, TLR4

Set: production of molecular mediator involved in inflammatory response
The synthesis or release of any molecular mediator of the inflammatory response following an inflammatory stimulus, resulting in an increase in its intracellular or extracellular levels. (Gene Ontology, GO_0002532)
Link: http://amigo.geneontology.org/amigo/term/GO:0002532
